absent pituitary intermediate lobe
Mus musculus, Mouse Genome Informatics, Mammalian Phenotype annotations of single-gene genotypes

absence of the thin boundary between the adenohypophysis and neurohypophysis of the pituitary that produces melanocyte stimulating hormone (MSH); this area is small or absent in mammalian adults

Identifier: MP:0008367
Synonyms: absence of pituitary intermediate lobe
Parent terms: is a abnormal pituitary intermediate lobe morphology

Genes whose perturbation gives this phenotype (1):
- Lhx3 (LIM homeobox protein 3): Lhx3<tm1Lmgd>/Lhx3<tm1Lmgd> PMID:8638120
